Phenotype: resistance to chemicals: absent (Hygromycin B)
Species: Candida albicans SC5314
Database: Candida Genome Database phenotype annotations
Parent terms: is a resistance to chemicals: absent

Genes whose perturbation gives this phenotype (1):
- ARP2 (actin-related protein 2): null, homozygous diploid, classical genetics PMID:20141603
